benzoate transmembrane transporter activity
Candida parapsilosis CDC317, Gene Ontology annotations

Enables the directed movement of benzoate, the anion of benzoic acid (benzenecarboxylic acid) from one side of a membrane to the other.

Identifier: GO:0042925
Parent terms: is a monocarboxylic acid transmembrane transporter activity; is a xenobiotic transmembrane transporter activity
Aspect: molecular function
Evidence codes: IMP mutant phenotype

Genes annotated directly (4):
- HBT3: enables, IMP PMID:28827635
- HBT4: enables, IMP PMID:28827635
- HBT2: enables, IMP PMID:28827635
- HBT1: enables, IMP PMID:28827635
